# Isolated complex III deficiency ORPHA:1460

Organism: Homo sapiens
Source: Enrichr library Orphanet Augmented 2021
Set type: genes associated with a disease
Resource: http://www.orphadata.org/

Genes (109):
ATP5F1B ATP5F1C ATP5IF1 ATP5MC1 ATP5MC3 ATP5ME ATP5MF ATP5MG ATP5MJ ATP5PB ATP5PF ATP5PO BCS1L BOLA3 C1QBP CHCHD1 CISD1 COA4 COX4I1 COX5A COX5B COX6B1 COX6C COX7A2 COX7C
COXFA4 CYC1 DCTPP1 EIF3K FKBP3 HINT1 LSM3 LSM4 LYRM7 MDH2 MRPL11 MRPL14 MRPL15 MRPL2 MRPL20 MRPL21 MRPL24 MRPL27 MRPL40 MRPL51 MRPL58 MRPS15 MRPS16 MRPS18B MRPS21
MRPS28 MRPS33 MRPS35 MRPS7 MT-CYB MTCH2 NAXE NDUFA7 NDUFA8 NDUFAB1 NDUFB10 NDUFB11 NDUFB2 NDUFB4 NDUFB8 NDUFB9 NDUFC1 NDUFC2 NDUFS3 NDUFS5 NDUFS6 NHP2 NME2 PDCD5 PDHA1
PSMA4 PSMA7 PSMB1 PSMB6 PSMD8 RAN SFXN4 SNRNP25 SNRPC SNRPD2 SNRPD3 SNRPE SNRPG SNU13 STOML2 SUCLG1 TBCA TIMM17A TIMM8B TOMM22 TOMM5 TSFM TTC19 TUFM UQCC2
UQCC3 UQCR10 UQCRB UQCRC2 UQCRFS1 UQCRH UQCRQ VDAC2 XTBD1
